Organism: Homo sapiens
Source: miEAA, miRTarBase mature

microRNAs (66):
hsa-let-7b-5p hsa-let-7d-5p hsa-miR-101-3p hsa-miR-103a-3p hsa-miR-107 hsa-miR-1278 hsa-miR-128-3p hsa-miR-1301-3p hsa-miR-130b-3p hsa-miR-144-5p hsa-miR-146a-5p hsa-miR-146b-5p hsa-miR-148a-3p hsa-miR-181a-5p hsa-miR-181b-5p hsa-miR-181c-5p hsa-miR-181d-5p hsa-miR-182-5p hsa-miR-186-5p hsa-miR-190a-3p hsa-miR-196a-5p hsa-miR-19b-3p hsa-miR-23b-3p hsa-miR-24-3p hsa-miR-27a-3p
hsa-miR-27b-3p hsa-miR-3133 hsa-miR-3161 hsa-miR-335-3p hsa-miR-340-5p hsa-miR-3658 hsa-miR-3671 hsa-miR-377-5p hsa-miR-383-3p hsa-miR-410-3p hsa-miR-421 hsa-miR-4251 hsa-miR-4262 hsa-miR-4280 hsa-miR-4307 hsa-miR-4729 hsa-miR-4742-3p hsa-miR-484 hsa-miR-488-3p hsa-miR-5047 hsa-miR-5088-5p hsa-miR-520g-3p hsa-miR-520h hsa-miR-541-5p hsa-miR-556-3p
hsa-miR-5586-5p hsa-miR-5696 hsa-miR-579-3p hsa-miR-589-5p hsa-miR-599 hsa-miR-603 hsa-miR-607 hsa-miR-6086 hsa-miR-6504-3p hsa-miR-655-5p hsa-miR-664b-3p hsa-miR-6826-3p hsa-miR-7-1-3p hsa-miR-7-2-3p hsa-miR-7153-5p hsa-miR-7156-3p

microRNA set: LBR
